# single-stranded 3'-5' DNA helicase activity

Organism: Aspergillus nidulans FGSC A4
Source: Gene Ontology annotations
Aspect: molecular function
Evidence codes: IBA biological aspect of ancestor; IEA electronic annotation

Catalysis of the reaction: ATP + H2O = ADP + phosphate, in the presence of single-stranded DNA; drives the unwinding of the DNA helix in the direction 3' to 5'.

Genes annotated directly (3):
- ANIA_00228 (MCM DNA helicase complex subunit MCM6): contributes to, IBA; IEA
- ANIA_06070 (MCM DNA helicase complex subunit MCM4): contributes to, IEA
- ANIA_05992 (mini-chromosome maintenance complex protein 7): contributes to, IEA

Identifier: GO:1990518
Parent terms: is a single-stranded DNA helicase activity; is a 3'-5' DNA helicase activity
